Transcription factor: ZFP82 (ZFP82 zinc finger protein)
Species: Homo sapiens
Database: ChEA3 tissue library, endocrine glands
Content: genes co-expressed with the factor in samples of this tissue

Co-expressed genes (300):
CTC-451P13.1, ZNF227, RPS3AP5, PTCD1, FRG2, RPL23AP63, NHEJ1, RP11-134K1.2, EEF1A1P12, RPL3P2, ZGRF1, RPL10P15, FTH1P1, RPL18AP15, INHBE, AC144530.1, KCNJ14, ABCA17P, RP11-644F5.10, PCDH11X, HSP90AB2P, CCL16, DTWD2, RP11-44D5.1, RPS15P5,
HERC2P4, POTEKP, MFSD11, FOXI3, RAD51D, MROH7-TTC4, NANOG, RNASEH1, RPL5P5, NME1, MDS2, SLC13A4, RP11-203F10.6, DMC1, TESMIN, RPL3P6, PLEKHH2, KRT42P, MTATP8P1, EEF1A1P16, OR7D2, EEF1A1P9, LAT2, LHFPL5, STK17A,
FTH1P8, HUNK, RP11-153M7.3, ZBTB3, NCF1, AGBL5, OPRD1, KB-1980E6.2, NFKBID, DENND2C, CHST9, EEF1A1P8, C9orf78, RPL7P47, RPL3P12, ZNF619, CYP3A43, RP11-557J10.3, TAL1, RP11-889L3.1, AC083899.1, BNIP3L, HSD11B1L, RPL10AP1, FTH1P2,
SOCS5P4, RP1-278E11.3, SLC5A10, RSPH10B2, AC068137.13, FLJ42102, MTCO1P22, HBZ, PTGR2, RSPH10B, AC138744.2, AP000936.1, FGF4, RP11-577N1.2, RP11-142L4.3, TMEM213, CTD-2179L22.1, TDRD3, AC023491.2, RP5-972B16.2, CTD-2576F9.1, KRTAP9-6, RP11-748H22.1, AC063976.7, BBS5,
AC145141.1, HMGN2P7, PMCHL2, ZNF846, SLC26A8, RPL39L, ACTBP14, EEF1A1P6, RP11-586D19.1, TMEM78, RP11-220D10.1, RP11-444E17.6, RPP38, RSKR, HCCS, NINJ2, MEI1, PRR5, SLC16A4, ZNF738, FUT1, POU6F1, RDH5, RP11-61L23.2, DBF4B,
CWC25, MTND2P9, CENPK, TFPT, GCSAML, ACTBP8, CES3, UBBP4, TREM2, PA2G4P2, MTRNR2L5, WNT7A, ACTG1P14, POU2AF1, PRLHR, SNX29P2, TTYH1, CYP3A4, HMGXB4, SLC47A2, C5AR2, RP11-34P1.2, EFCAB3, IDH2, ZNF99,
ZNF564, OLA1P3, CDRT4, CABYR, RP11-74M13.4, TMCO2, MED17, RP11-3L10.3, RPL15P20, ORC2, RAB26, RP11-529H20.3, RP11-734J24.1, ZNF554, ANKLE1, AP1M1, RP11-23E10.4, LY86, AC017083.2, ABI1, GMCL1, EIF3LP2, RP11-777J24.1, MROH8, AC009362.2,
SPIRE2, ANHX, FTLP3, RP11-959F10.5, CTD-2073O6.1, MYLK3, RP11-25H11.1, ACTG1P20, ASB9, CTD-2015H6.2, RP1-228P16.7, RP11-389O22.5, ZNF791, MLKL, RPL23AP71, FSCN3, RPS27P23, RHOH, R3HDM4, HNRNPA1P22, RP11-118H4.1, FCER1G, FMO9P, UBBP1, AC025750.5,
RP11-481K16.2, SELENOWP1, AC096649.1, ABI3, RPL36P2, RPL5P10, RP11-1166P10.7, HNRNPA1P38, AC010492.5, PLSCR5, RSU1P2, AC093106.4, NETO2, RP11-420H19.3, IGBP1P1, LY6G5C, RP11-115L11.1, USP50, SACK1C, GDF9, TPTE2P2, AC008065.1, RPL23AP65, AL358852.1, MTND6P22,
RP11-359H3.1, AC010886.2, RPL12P10, PABPC1P4, RPL12P25, TUBB8P7, SNX29P1, TUBAP2, CDHR4, RP11-57C13.5, RPL26P35, ARHGAP4, EEF1A1P24, STYXL1, AP000687.1, ATXN7L1, TTC16, ADIPOR1, ST13P15, RP4-570O12.2, SPINK1, AP000350.10, FASLG, ASB11, CCDC159,
EEF1A1P13, CEACAM8, TMEM40, ZNF585A, MRPS17P1, RPS4XP13, ARHGAP42P4, ULK2, ZNF286B, RP11-390K5.1, RPS26P11, AC012501.3, NOXRED1, PNKD, TYROBP, HBD, ZNF382, RP5-827C21.1, CDKN2D, HTR1D, PTMAP2, RP11-111F16.2, RPL10P1, AC005480.1, GAPDHP58,
CD68, RPL21P129, AC107983.4, CCDC144BP, EEF1A1P7, ERCC1, AC018735.1, GAPDHP62, DRAXIN, HECW1, UGT2A1, ZNF225, DBF4, RP11-175B9.3, CYTH4, AB019441.29, AK7, MYL12BP2, TBC1D30, FTH1P12, MTND5P9, RPL23AP35, RPS4XP6, AIRIM, RP11-267J23.4
